Disease: anterior segment dysgenesis 6
Species: Homo sapiens
Database: Rat Genome Database disease ontology annotations
Description: An anterior segment dysgenesis that has material basis in compound heterozygous mutation in the CYP1B1 gene on chromosome 2p22.
Identifier: DOID:0080611
Synonyms: anterior segment dysgenesis 6, multiple subtypes; ASGD6
Parent terms: is a anterior segment dysgenesis
Evidence codes: IAGP association of genotype and phenotype

Genes annotated directly (1):
- CYP1B1 (cytochrome P450 family 1 subfamily B member 1): IAGP from OMIM; IAGP from ClinVar PMID:10655546; IAGP from ClinVar PMID:11403040; 16 more
